Organism: Homo sapiens
Source: miEAA, miRTarBase mature

microRNAs (1):
- hsa-miR-33a-5p

microRNA set: PTHLH
